MACLURAXANTHONE
Homo sapiens, Probes & Drugs

Targets (6):
- KDM4E (lysine demethylase 4E): biochemical pActivity 4.4
- MAPT (microtubule associated protein tau): biochemical pActivity 4.65
- NEU1 (neuraminidase 1): biochemical pActivity 6.73
- MEN1 (menin 1): biochemical pActivity 5.45
- RORC (RAR related orphan receptor C): biochemical pActivity 4.97
- KMT2A (lysine methyltransferase 2A): biochemical pActivity 5.45
